Adipocyte progenitor cell, Adipose tissue
Homo sapiens, CellMarker 2.0

Papers: Heterogeneity in the perirenal region of humans suggests presence of dormant brown adipose tissue that contains brown fat precursor cells. Molecular metabolism 2019 (PMID 31079959) | Mesothelial cells are not a source of adipocytes in mice. Cell reports 2021 (PMID 34260927) | Spatial mapping reveals human adipocyte subpopulations with distinct sensitivities to insulin. Cell metabolism 2021 (PMID 34380013)
Tissue: Adipose tissue
Condition: normal

Marker genes (10):
- LUM (lumican): experiment (PMID 34380013)
- CFD (complement factor D): experiment (PMID 34380013)
- APOD (apolipoprotein D): experiment (PMID 34380013)
- ALCAM (activated leukocyte cell adhesion molecule): reported as CD166; experiment (PMID 31079959)
- MGP (matrix Gla protein): experiment (PMID 34380013)
- PDGFRA (platelet derived growth factor receptor alpha): experiment (PMID 34260927)
- COL1A2 (collagen type I alpha 2 chain): experiment (PMID 34380013)
- CCN5 (cellular communication network factor 5): reported as WISP2; experiment (PMID 34380013)
- Aca-1: experiment (PMID 34260927)
- THY1 (Thy-1 cell surface antigen): reported as CD90; experiment (PMID 31079959)
